Phenotype: developmental delay
Species: Caenorhabditis elegans
Database: WormBase phenotype annotations
Description: The developmental progression of an animal over time, from its formation to its mature structure is delayed compared to control.
Identifier: WBPhenotype:0000848
Parent terms: is a retarded heterochronic variations
Child terms with annotated genes: developmental delay postembryonic (52); spermatogenesis delayed (4); larval development retarded (9); embryonic developmental delay early emb (9)

Genes whose perturbation gives this phenotype (100):
- daf-19 (RFX-like transcription factor daf-19): (allele) WBPaper00053550
- R13H8.5 (ncRNA): (allele) WBPaper00050018
- pals-22 (Retrotrans_gag domain-containing protein): (allele) WBPaper00059442
- abu-7 (Activated in Blocked Unfolded protein response): (RNAi) WBPaper00045960
- dnj-7 (J domain-containing protein): (RNAi) WBPaper00032192
- hmgs-1 (Hydroxymethylglutaryl-CoA synthase): (RNAi) WBPaper00049830
- aps-1 (AP complex subunit sigma): (RNAi) WBPaper00056424
- rol-6 (Cuticle collagen rol-6): (allele) WBPaper00065364
- mcp-1 (GDP-D-glucose phosphorylase 1): (allele) WBPaper00035114
- cpsf-2 (putative cleavage and polyadenylation specificity factor subunit 2): (RNAi) WBPaper00049830
- lgx-1 (EGF-like domain-containing protein): (RNAi) WBPaper00041310
- let-92 (Serine/threonine-protein phosphatase 2A catalytic subunit): (RNAi) WBPaper00049830
- mak-2 (MAP kinase-activated protein kinase mak-2): (RNAi) WBPaper00049830
- abu-6 (Activated in Blocked Unfolded protein response): (RNAi) WBPaper00045960
- alkb-1 (Fe2OG dioxygenase domain-containing protein): (RNAi) WBPaper00057256
- F53F4.11 (Ribosomal L1 domain-containing protein): (RNAi) WBPaper00049830
- cox-5B (COX5B-domain-containing protein): (RNAi) WBPaper00006533
- dcap-1 (mRNA-decapping enzyme 1): (allele) WBPaper00045542
- let-413 (PDZ domain-containing protein;Protein Scribble homolog let-413): (RNAi) WBPaper00056424
- dcaf-13 (DDB1- and CUL4-associated factor 13): (RNAi) WBPaper00064511
- ttbk-3 (non-specific serine/threonine protein kinase): (allele) WBPaper00049337
- rars-1 (putative arginine--tRNA ligase, cytoplasmic): (allele) WBPaper00032521
- tcer-1 (Transcription elongation regulator 1;WW domain-containing protein): (allele) WB:WBVar00250445
- rege-1 (Endoribonuclease rege-1): (allele) WBPaper00064473
- flcn-1 (Folliculin;Folliculin DENN domain-containing protein;UDENN FLCN/SMCR8-type domain-containing protein): (allele) WBPaper00042236
- gob-1 (Trehalose-phosphatase): (RNAi) WBPaper00049830
- ubxn-3 (UBX domain-containing protein 3): (allele) WBPaper00049197
- ech-6 (putative enoyl-CoA hydratase, mitochondrial): (RNAi) WBPaper00049812
- sma-5 (Mitogen-activated protein kinase sma-5;Protein kinase domain-containing protein): (RNAi) WBPaper00049830
- daf-2 (Insulin-like receptor subunit beta;Protein kinase domain-containing protein;receptor protein-tyrosine kinase): (allele) WBPaper00046057
- pdha-1 (Pyruvate dehydrogenase E1 component subunit alpha;putative pyruvate dehydrogenase E1 component subunit alpha, mitochondrial): (RNAi) WBPaper00060084
- R13H8.3 (ncRNA): (allele) WBPaper00050018
- uggt-2 (UDP-glucose:Glycoprotein Glucosyltransferase): (allele) WBPaper00040397; (RNAi) WBPaper00040397
- daf-16 (Forkhead box protein O): (allele) WBPaper00050018
- ran-4 (putative nuclear transport factor 2): (RNAi) WBPaper00049830
- mlst-8 (Target of rapamycin complex subunit lst8): (RNAi) WBPaper00032966
- lin-40 (DIOX_N domain-containing protein;ELM2 domain-containing protein): (RNAi) WBPaper00049830; (RNAi) WBPaper00060084
- rack-1 (Small ribosomal subunit protein RACK1): (RNAi) WBPaper00038356
- let-70 (Ubiquitin-conjugating enzyme E2 2): (RNAi) WBPaper00049830
- pxf-1 (Rap guanine nucleotide exchange factor;Rap guanine nucleotide exchange factor 2): (RNAi) WBPaper00024891
- atfs-1 (Stress activated transcription factor atfs-1): (RNAi) WBPaper00045028; (RNAi) WBPaper00049830
- abu-15 (Activated in Blocked Unfolded protein response): (RNAi) WBPaper00045960
- ttm-5 (Putative sphingolipid delta(4)-desaturase/C4-monooxygenase): (RNAi) WBPaper00046057
- nhr-25 (Nuclear hormone receptor family member nhr-25): (RNAi) WBPaper00040467
- taf-4 (Transcription initiation factor TFIID subunit 4): (RNAi) WBPaper00044281; (RNAi) WBPaper00049830
- tiar-2 (RRM domain-containing protein): (allele) WBPaper00045542; (RNAi) WBPaper00045542
- pcm-1 (Protein-L-isoaspartate O-methyltransferase): (allele) WBPaper00035114
- snpc-1.1 (snRNA-activating protein complex subunit 1): (RNAi) WBPaper00049830
- rab-3 (Ras-related protein Rab-3): (allele) WBPaper00027711
- sir-2.3 (NAD-dependent protein deacylase sir-2.3): (allele) WBPaper00066348
- spl-1 (Sphingosine-1-phosphate lyase): (RNAi) WBPaper00005941
- sdc-2 (Sex determination and dosage compensation protein sdc-2): (RNAi) WBPaper00049830
- aha-1 (Aryl hydrocarbon receptor nuclear translocator homolog): (RNAi) WBPaper00049830
- hda-1 (Histone deacetylase 1): (RNAi) WBPaper00060084
- sgk-1 (Serine/threonine-protein kinase sgk-1): (allele) WBPaper00032966; (RNAi) WBPaper00032966
- cyc-1 (Cytochrome c domain-containing protein): (RNAi) WBPaper00006533
- rde-8 (RNase NYN domain-containing protein): (allele) WBPaper00046393
- cul-1 (Cullin-1): (RNAi) WBPaper00049830
- syd-9 (Zinc finger protein syd-9): (allele) WBPaper00027711
- pha-1 (F-box domain-containing protein;FTH domain-containing protein): (RNAi) WBPaper00056424
- hlh-8 (Twist-related protein): (allele) WBPaper00051023
- T14B4.19 (Tantalus domain-containing protein): (allele) WBPaper00065364
- sptl-1 (Serine palmitoyltransferase 1): (RNAi) WBPaper00046057
- clk-1 (NADPH-dependent 3-demethoxyubiquinone 3-hydroxylase, mitochondrial): (allele) WBPaper00002658
- hmg-3 (FACT complex subunit ssrp1-B): (RNAi) WBPaper00056424
- W02F12.2 (Alkaline ceramidase): (RNAi) WBPaper00046057
- ndub-7 (NADH dehydrogenase): (RNAi) WBPaper00006533
- ire-1 (Serine/threonine-protein kinase;non-specific serine/threonine protein kinase): (allele) WBPaper00032255; (RNAi) WBPaper00005044; (RNAi) WBPaper00049830
- cgt-2 (Ceramide glucosyltransferase 2): (RNAi) WBPaper00046057
- eif-2alpha (Eukaryotic translation initiation factor 2 subunit 1): (allele) WBPaper00053567
- elt-2 (Transcription factor elt-2): (RNAi) WBPaper00049830
- cpf-2 (RRM domain-containing protein): (RNAi) WBPaper00049830
- Y54F10BM.13 (Dual specificity protein phosphatase 19): (RNAi) WBPaper00049830
- zoo-1 (Tight junction protein ZO-1): (RNAi) WBPaper00032115
- hach-1 (3-hydroxyisobutyryl-CoA hydrolase, mitochondrial): (RNAi) WBPaper00049812
- hlh-30 (Helix-loop-helix protein 30): (RNAi) WBPaper00049830
- xbp-1 (X-box-binding protein 1): (RNAi) WBPaper00005044
- abu-8 (Activated in Blocked Unfolded protein response): (RNAi) WBPaper00045960
- F48A11.7 (ncRNA): (allele) WBPaper00049197
- wdr-23 (DDB1- and CUL4-associated factor 11 homolog): (RNAi) WBPaper00049830
- tiar-1 (Cytotoxic granule-associated RNA binding protein tiar-1;RRM domain-containing protein): (allele) WBPaper00045542; (RNAi) WBPaper00045542
- R13H8.6: (allele) WBPaper00050018
- uggt-1 (UDP-Glucose Glycoprotein glucosylTransferase): (RNAi) WBPaper00040397
- letm-1 (Mitochondrial proton/calcium exchanger protein): (RNAi) WBPaper00030827
- rict-1 (RICTOR_N domain-containing protein;Rapamycin-insensitive companion of mTOR domain-containing protein): (allele) WBPaper00032966
- T02H6.11 (Cytochrome b-c1 complex subunit 7): (RNAi) WBPaper00006533
- impt-1 (Protein IMPACT homolog): (allele) WBPaper00050240
- pek-1 (Eukaryotic translation initiation factor 2-alpha kinase pek-1): (RNAi) WBPaper00005044; (RNAi) WBPaper00032192
- akt-1 (Serine/threonine-protein kinase akt-1): (allele) WB:WBVar00249447
- ima-3 (Importin subunit alpha-3): (RNAi) WBPaper00049830
- dcap-2 (m7GpppN-mRNA hydrolase dcap-2): (allele) WBPaper00045542; (RNAi) WBPaper00045542
- gcn-2 (Eukaryotic translation initiation factor 2-alpha kinase gcn-2): (allele) WBPaper00050240
- sec-10 (Exocyst complex component 5): (allele) WBPaper00045906
- exo-3 (DNA-(apurinic or apyrimidinic site) endonuclease;exodeoxyribonuclease III): (allele) WBPaper00055664
- F26E4.14 (ncRNA): (RNAi) WBPaper00006533
- cbs-1 (Cystathionine beta-synthase cbs-1): (RNAi) WBPaper00040626
- ufd-1 (Ubiquitin fusion degradation protein 1 homolog): (RNAi) WBPaper00049830
- xrn-1 (5'-3' exoribonuclease 1): (RNAi) WBPaper00045542
- fbxl-1 (F-box/LRR-repeat protein fbxl-1): (allele) WBPaper00064447
- mrpl-1 (39S ribosomal protein L1, mitochondrial): (RNAi) WBPaper00042060

Further genes annotated to more specific terms (68):
ZK512.2 mttu-1 hsp-110 emb-9 nath-10 col-60 rps-15 pha-2 daf-36 lgc-54 ddx-15 pqn-87 C08F8.2 sod-2 Y39A1A.22 dbd-5 ggtb-1 dbl-1 ceh-60 Y48A6B.3 kdp-1 npl-4.1 ceh-2 pbrm-1 mdt-15
F58B3.4 lars-2 dkc-1 elo-3 pars-2 vrp-1 rpc-25 sma-9 rsr-2 C27A12.11 trmt-6 rnr-1 rpc-2 ard-1 ego-3 phb-1 lpd-3 dpt-1 ins-6 oxy-4 hpo-8 rtcb-1 mig-15 W03F9.1 rpb-11
rps-15A daf-12 rrf-3 npp-5 phb-2 rpoa-12 rpn-3 fzo-1 ZK856.7 B0035.20 alg-1 zhit-3 ooc-5 npl-4.2 cct-5 ufd-3 div-1 ego-1
